microRNA set: positive regulation of viral transcription (GO:0050434)
Species: Mus musculus
Database: miEAA, GO Annotations indirect mature

microRNAs (42):
- mmu-miR-129-5p
- mmu-miR-139-5p
- mmu-miR-146a-3p
- mmu-miR-146a-5p
- mmu-miR-146b-5p
- mmu-miR-154-3p
- mmu-miR-17-5p
- mmu-miR-181a-5p
- mmu-miR-18a-5p
- mmu-miR-18b-5p
- mmu-miR-1955-3p
- mmu-miR-19b-3p
- mmu-miR-21a-5p
- mmu-miR-297a-5p
- mmu-miR-3070-2-3p
- mmu-miR-3070-3p
- mmu-miR-30e-5p
- mmu-miR-329-3p
- mmu-miR-340-5p
- mmu-miR-34a-3p
- mmu-miR-34a-5p
- mmu-miR-34c-5p
- mmu-miR-362-3p
- mmu-miR-362-5p
- mmu-miR-376c-3p
- mmu-miR-377-3p
- mmu-miR-380-3p
- mmu-miR-465a-5p
- mmu-miR-465b-5p
- mmu-miR-465c-5p
- mmu-miR-466b-3p
- mmu-miR-466c-3p
- mmu-miR-466f-3p
- mmu-miR-466i-3p
- mmu-miR-466p-3p
- mmu-miR-466q
- mmu-miR-467f
- mmu-miR-485-3p
- mmu-miR-590-5p
- mmu-miR-669c-3p
- mmu-miR-686
- mmu-miR-703
